Gene list: MP_ABNORMAL_CERVICAL_ATLAS_MORPHOLOGY
Species: Mus musculus
Database: MSigDB 2026.2.Mm, Mammalian Phenotype Ontology
Description: any structural anomaly of the first (topmost, C1) cervical vertebra which supports the globe of the head
Exact source: MP:0004607

Members (51):
Cbx2, Ccn2, Cdk10, Cdx1, Chrd, Chtop, Fgfr1, Fgfrl1, Foxc1, Fstl1, H13, Hoxb2, Hoxb3, Hoxd1, Hoxd3, Hoxd4, Hyal2, Ift140, Kat6a, Kmt2a, Mbtd1, Mllt3, Nkx3-2, Npr2, Pax1,
Pcgf6, Pds5a, Pgap4, Phc2, Pkdcc, Polb, Psip1, Rai1, Rara, Rarb, Rarg, Ring1, Rpl38, Sh3pxd2a, Shh, Ski, Sp3, T, Tasp1, Tbx1, Tbx15, Tbx18, Tbx6, Tcf15, Tshz1,
Wnt9a
